Gene set: WD40 repeat, conserved site
Species: Homo sapiens
Database: Harmonizome dataset InterPro Predicted Protein Domain Annotations
Link: https://www.ebi.ac.uk/interpro/entry/IPR019775
Set type: protein domain
Association: protein-protein domain associations by sequence similarity to domain signatures
Measurement: association by computational motif search

Genes (162):
AAAS, AAMP, AMBRA1, APAF1, ATG16L1, ATG16L2, BOP1, BRWD1, BRWD3, BTRC, CDC20, CDC20B, CDC40, CFAP44, CFAP52, CHAF1B, CIAO1, COP1, COPA, CORO1A, CORO1B, CORO1C, CORO2A, CORO2B, CORO6,
CORO7, CSTF1, DAW1, DCAF10, DCAF12, DCAF13, DCAF7, DDB2, DENND3, DPH7, DTL, EED, EIF3I, EIPR1, EML4, EML5, EML6, ERCC8, FBXW10, FBXW10B, FBXW11, FBXW2, FBXW7, FBXW8, FBXW9,
FZR1, GEMIN5, GNB1, GNB1L, GNB2, GNB3, GNB4, GNB5, GRWD1, GTF3C2, HERC1, HIRA, KATNB1, KCTD3, KIF21A, KIF21B, LLGL1, LLGL2, LOC102724159, LRWD1, LYST, MLST8, NEDD1, NLE1, NUP37,
NUP43, NWD1, NWD2, PAAF1, PAFAH1B1, PAK1IP1, PEX7, PHIP, PIK3R4, PLRG1, POC1A, POC1B, PPP2R2B, PRPF19, PRPF4, PWP1, RACK1, RAE1, RBBP4, RBBP7, RRP9, SCAP, SEC31B, SKIC8, SMU1,
SNRNP40, SPAG16, STRAP, STRN, STRN3, STRN4, STXBP5, STXBP5L, TAF5, TAF5L, TBC1D31, TBL1X, TBL1XR1, TBL1Y, TBL2, TBL3, TEP1, THOC6, TLE1, TLE2, TLE3, TLE4, TRAF7, UTP15, UTP18,
WDFY1, WDFY2, WDFY3, WDFY4, WDHD1, WDR1, WDR11, WDR12, WDR17, WDR18, WDR24, WDR3, WDR31, WDR36, WDR37, WDR38, WDR41, WDR47, WDR48, WDR49, WDR5, WDR53, WDR55, WDR59, WDR5B,
WDR7, WDR70, WDR72, WDR77, WDR82, WDR83, WDR86, WDR88, WDR90, WDSUB1, WSB1, WSB2
